Organism: Homo sapiens
Source: Harmonizome dataset Roadmap Epigenomics Histone Modification Site Profiles
Set type: histone modification site profile
Association: gene-histone modification site profile associations by modification of histone near gene in cell or tissue
Measurement: histone DNA-binding by ChIP-seq

Genes (124):
- ACADS (acyl-CoA dehydrogenase short chain)
- ADAM20 (ADAM metallopeptidase domain 20)
- ALKBH4 (alkB homolog 4, lysine demethylase)
- AURKAP1 (aurora kinase A pseudogene 1)
- AVIL (advillin)
- BANF1 (barrier to autointegration nuclear assembly factor 1)
- BCLAF1 (BCL2 associated transcription factor 1)
- BICDL3P (BICD family like 3, pseudogene)
- C9orf78 (chromosome 9 open reading frame 78)
- CALM2 (calmodulin 2)
- CEP350 (centrosomal protein 350)
- CTDNEP1 (CTD nuclear envelope phosphatase 1)
- CYCSP52 (CYCS pseudogene 52)
- DENND2A (DENN domain containing 2A)
- DNAJB7 (DnaJ heat shock protein family (Hsp40) member B7)
- DNAJC4 (DnaJ heat shock protein family (Hsp40) member C4)
- DPH7 (diphthamide biosynthesis 7)
- DSTNP2 (DSTN pseudogene 2)
- EIF1AD (eukaryotic translation initiation factor 1A domain containing)
- ELMO3 (engulfment and cell motility 3)
- ELP5 (elongator acetyltransferase complex subunit 5)
- EPC1 (enhancer of polycomb 1)
- FAM162A (family with sequence similarity 162 member A)
- FAM174C (family with sequence similarity 174 member C)
- FLJ42393 (uncharacterized LOC401105)
- GDI1 (GDP dissociation inhibitor 1)
- GNRHR2 (gonadotropin releasing hormone receptor 2 (pseudogene))
- GPAA1 (glycosylphosphatidylinositol anchor attachment 1)
- HACD2 (3-hydroxyacyl-CoA dehydratase 2)
- HOXA5 (homeobox A5)
- HOXB6 (homeobox B6)
- ID2 (inhibitor of DNA binding 2)
- JUN (Jun proto-oncogene, AP-1 transcription factor subunit)
- KBTBD4 (kelch repeat and BTB domain containing 4)
- KCNJ14 (potassium inwardly rectifying channel subfamily J member 14)
- KLF10 (KLF transcription factor 10)
- KRT10-AS1 (KRT10 antisense RNA 1)
- LCOR (ligand dependent nuclear receptor corepressor)
- LINC00102 (long independently transcribed non-coding RNA 102)
- LOC100130705
- LOC100507346 (uncharacterized LOC100507346)
- LOC646214 (p21 (RAC1) activated kinase 2 pseudogene)
- LOC653160
- LOC728024
- LPXN (leupaxin)
- LRWD1 (leucine rich repeats and WD repeat domain containing 1)
- MAMDC4 (MAM domain containing 4)
- MIR186 (microRNA 186)
- MIR195 (microRNA 195)
- MIR218-2 (microRNA 218-2)
- MIR3126 (microRNA 3126)
- MIR3127 (microRNA 3127)
- MIR3162 (microRNA 3162)
- MIR374B (microRNA 374b)
- MIR374C (microRNA 374c)
- MIR421 (microRNA 421)
- MIR4315-1 (microRNA 4315-1)
- MIR4315-2 (microRNA 4315-2)
- MIR4316 (microRNA 4316)
- MIR4329 (microRNA 4329)
- MIR4657 (microRNA 4657)
- MIR4685 (microRNA 4685)
- MIR4721 (microRNA 4721)
- MIR4765 (microRNA 4765)
- MIR497 (microRNA 497)
- MIR641 (microRNA 641)
- MIR643 (microRNA 643)
- MIR942 (microRNA 942)
- MYO1G (myosin IG)
- MZB1 (marginal zone B and B1 cell specific protein)
- NDOR1 (NADPH dependent diflavin oxidoreductase 1)
- NDUFAB1 (NADH:ubiquinone oxidoreductase subunit AB1)
- NDUFS3 (NADH:ubiquinone oxidoreductase core subunit S3)
- PAQR7 (progestin and adipoQ receptor family member 7)
- PEX11B (peroxisomal biogenesis factor 11 beta)
- PLEKHG4 (pleckstrin homology and RhoGEF domain containing G4)
- PMS2CL (PMS2 C-terminal like (pseudogene))
- PPOX (protoporphyrinogen oxidase)
- PRDX5 (peroxiredoxin 5)
- PRRT3 (proline rich transmembrane protein 3)
- PSPC1 (paraspeckle component 1)
- RACK1 (receptor for activated C kinase 1)
- RMDN2 (regulator of microtubule dynamics 2)
- RNF181 (ring finger protein 181)
- RPL23A (ribosomal protein L23a)
- RPS15A (ribosomal protein S15a)
- RSRP1 (arginine and serine rich protein 1)
- SART3 (spliceosome associated factor 3, U4/U6 recycling protein)
- SCARNA11 (small Cajal body-specific RNA 11)
- SCARNA5 (small Cajal body-specific RNA 5)
- SF3B6 (splicing factor 3b subunit 6)
- SLED1 (proteoglycan 3, pro eosinophil major basic protein 2 pseudogene)
- SMIM5 (small integral membrane protein 5)
- SNAP47 (synaptosome associated protein 47)
- SND1-IT1 (SND1 intronic transcript 1)
- SNORA33 (small nucleolar RNA, H/ACA box 33)
- SNORA53 (small nucleolar RNA, H/ACA box 53)
- SNORA55 (small nucleolar RNA, H/ACA box 55)
- SNORA60 (small nucleolar RNA, H/ACA box 60)
- SNORA70G (small nucleolar RNA, H/ACA box 70G)
- SNORD116-18 (small nucleolar RNA, C/D box 116-18)
- SNORD11B (small nucleolar RNA, C/D box 11B)
- SNORD124 (small nucleolar RNA, C/D box 124)
- SNORD126 (small nucleolar RNA, C/D box 126)
- SNORD138 (small nucleolar RNA, C/D box 138)
- SNORD1B (small nucleolar RNA, C/D box 1B)
- SNORD28 (small nucleolar RNA, C/D box 28)
- SNORD29 (small nucleolar RNA, C/D box 29)
- SNORD32A (small nucleolar RNA, C/D box 32A)
- SNORD42B (small nucleolar RNA, C/D box 42B)
- SNORD47 (small nucleolar RNA, C/D box 47)
- SNORD58C (small nucleolar RNA, C/D box 58C)
- SNORD81 (small nucleolar RNA, C/D box 81)
- SNORD83A (small nucleolar RNA, C/D box 83A)
- SNORD88B (small nucleolar RNA, C/D box 88B)
- STPG4 (sperm-tail PG-rich repeat containing 4)
- TAS2R4 (taste 2 receptor member 4)
- TRMT112 (tRNA methyltransferase activator subunit 11-2)
- TSPAN18 (tetraspanin 18)
- TSSK4 (testis specific serine kinase 4)
- TUBGCP2 (tubulin gamma complex component 2)
- TXNRD3 (thioredoxin reductase 3)
- USP20 (ubiquitin specific peptidase 20)
- ZNF546 (zinc finger protein 546)

Gene list: H3K36me3_Rectal Smooth Muscle
